Gene list: GOMF_KINASE_ACTIVITY
Species: Homo sapiens
Database: MSigDB 2026.2.Hs, GO molecular function
Description: kinase activity
Exact source: GO:0016301

Members (710):
AAK1, ABL1, ABL2, ACAD10, ACAD11, ACVR1, ACVR1B, ACVR1C, ACVR2A, ACVR2B, ACVRL1, ADK, ADPGK, AGK, AK1, AK2, AK3, AK4, AK5, AK6, AK7, AK8, AK9, AKT1, AKT2,
AKT3, ALDH18A1, ALK, ALPK1, ALPK2, ALPK3, AMHR2, ANKK1, ARAF, ATM, ATP23, ATR, AURKA, AURKB, AURKC, AVP, AXL, BAZ1B, BCKDK, BCR, BLK, BLVRA, BMP2K, BMPR1A, BMPR1B,
BMPR2, BMX, BRAF, BRD2, BRD3, BRD4, BRDT, BRSK1, BRSK2, BTK, BUB1, BUB1B, C8orf44-SGK3, CAD, CAMK1, CAMK1D, CAMK1G, CAMK2A, CAMK2B, CAMK2D, CAMK2G, CAMK4, CAMKK1, CAMKK2, CAMKV,
CARD11, CASK, CCL2, CCL3, CCL5, CCL8, CCND1, CCND3, CCNE1, CCNH, CCNK, CDC42BPA, CDC42BPB, CDC42BPG, CDC7, CDK1, CDK10, CDK11A, CDK11B, CDK12, CDK13, CDK14, CDK15, CDK16, CDK17,
CDK18, CDK19, CDK2, CDK20, CDK3, CDK4, CDK5, CDK5R1, CDK6, CDK7, CDK8, CDK9, CDKL1, CDKL2, CDKL3, CDKL4, CDKL5, CERK, CERKL, CHEK1, CHEK2, CHKA, CHKB, CHUK, CIITA,
CILK1, CIT, CKB, CKM, CKMT1A, CKMT1B, CKMT2, CLK1, CLK2, CLK3, CLK4, CLP1, CMPK1, CMPK2, COASY, COQ8A, COQ8B, CPNE3, CRIM1, CSF1R, CSK, CSNK1A1, CSNK1A1L, CSNK1D, CSNK1E,
CSNK1G1, CSNK1G2, CSNK1G3, CSNK2A1, CSNK2A2, CSNK2A3, CSNK2B, DAPK1, DAPK2, DAPK3, DCAF1, DCAKD, DCK, DCLK1, DCLK2, DCLK3, DDR1, DDR2, DGKA, DGKB, DGKD, DGKE, DGKG, DGKH, DGKI,
DGKK, DGKQ, DGKZ, DGUOK, DIPK1C, DLG1, DLG2, DMPK, DOLK, DSTYK, DTYMK, DYRK1A, DYRK1B, DYRK2, DYRK3, DYRK4, EEF2K, EFEMP1, EFNA3, EFNA4, EFNB3, EGFR, EIF2AK1, EIF2AK2, EIF2AK3,
EIF2AK4, EPHA1, EPHA10, EPHA2, EPHA3, EPHA4, EPHA5, EPHA6, EPHA7, EPHA8, EPHB1, EPHB2, EPHB3, EPHB4, EPHB6, ERBB2, ERBB3, ERBB4, ERN1, ERN2, ETNK1, ETNK2, FAM20C, FASTK, FCSK,
FER, FES, FGFR1, FGFR2, FGFR3, FGFR4, FGFRL1, FGGY, FGR, FJX1, FLT1, FLT3, FLT4, FN3K, FN3KRP, FRK, FYN, GAK, GALK1, GALK2, GCK, GK, GK2, GK5, GLYCTK,
GNE, GRK1, GRK2, GRK3, GRK4, GRK5, GRK6, GRK7, GSK3A, GSK3B, GUCY2C, GUCY2D, GUCY2F, GUK1, HASPIN, HCK, HIPK1, HIPK2, HIPK3, HIPK4, HJV, HK1, HK2, HK3, HKDC1,
HTATIP2, HUNK, HYKK, IDNK, IGF1R, IKBKB, IKBKE, ILK, INSR, INSRR, IP6K1, IP6K2, IP6K3, IPMK, IPPK, IRAK1, IRAK3, IRAK4, ITK, ITPK1, ITPKA, ITPKB, ITPKC, JAK1, JAK2,
JAK3, KALRN, KDR, KHK, KIT, KSR1, KSR2, LATS1, LATS2, LCK, LIMK1, LIMK2, LMTK1, LMTK2, LMTK3, LRRK1, LRRK2, LTBP1, LTBP4, LTK, LYN, MAGI3, MAK, MAP2K1, MAP2K2,
MAP2K3, MAP2K4, MAP2K5, MAP2K6, MAP2K7, MAP3K1, MAP3K10, MAP3K11, MAP3K12, MAP3K13, MAP3K14, MAP3K15, MAP3K19, MAP3K2, MAP3K20, MAP3K21, MAP3K3, MAP3K4, MAP3K5, MAP3K6, MAP3K7, MAP3K8, MAP3K9, MAP4K1, MAP4K2,
MAP4K3, MAP4K4, MAP4K5, MAPK1, MAPK10, MAPK11, MAPK12, MAPK13, MAPK14, MAPK15, MAPK3, MAPK4, MAPK6, MAPK7, MAPK8, MAPK9, MAPKAP1, MAPKAPK2, MAPKAPK3, MAPKAPK5, MARK1, MARK2, MARK3, MARK4, MAST1,
MAST2, MAST3, MAST4, MASTL, MATK, MELK, MERTK, MET, MINK1, MKNK1, MKNK2, MLST8, MMD, MMD2, MOK, MOS, MPP1, MST1R, MTOR, MUSK, MVK, MYLK, MYLK2, MYLK3, MYLK4,
MYO3A, MYO3B, N4BP2, NADK, NADK2, NAGK, NEK1, NEK10, NEK11, NEK2, NEK3, NEK4, NEK5, NEK6, NEK7, NEK8, NEK9, NIM1K, NLK, NME1, NME2, NME3, NME4, NME6, NME7,
NME9, NMRK1, NMRK2, NOL9, NPR1, NPR2, NRBP1, NRBP2, NRK, NRP1, NRP2, NT5C2, NTRK1, NTRK2, NTRK3, NUAK1, NUAK2, OBSCN, OXSR1, PAK1, PAK2, PAK3, PAK4, PAK5, PAK6,
PANK1, PANK2, PANK3, PAPSS1, PAPSS2, PASK, PBK, PCK1, PCK2, PDGFRA, PDGFRB, PDGFRL, PDIK1L, PDK1, PDK2, PDK3, PDK4, PDPK1, PDXK, PEAK1, PEAK3, PFKFB1, PFKFB2, PFKFB3, PFKFB4,
PFKL, PFKM, PFKP, PGK1, PGK2, PGM2L1, PHKA1, PHKA2, PHKG1, PHKG2, PI4K2A, PI4K2B, PI4KA, PI4KAP2, PI4KB, PIK3C2A, PIK3C2B, PIK3C2G, PIK3C3, PIK3CA, PIK3CB, PIK3CD, PIK3CG, PIK3R1, PIK3R3,
PIK3R4, PIK3R6, PIKFYVE, PIM1, PIM2, PIM3, PINK1, PIP4K2A, PIP4K2B, PIP4K2C, PIP5K1A, PIP5K1B, PIP5K1C, PIP5KL1, PIPSL, PKDCC, PKM, PKMYT1, PKN1, PKN2, PKN3, PLK1, PLK2, PLK3, PLK4,
PMVK, PNCK, PNKP, POMK, PPIP5K1, PPIP5K2, PPM1D, PPP1R9B, PRAG1, PRKAA1, PRKAA2, PRKAB2, PRKACA, PRKACB, PRKACG, PRKAG1, PRKAG2, PRKAG3, PRKCA, PRKCB, PRKCD, PRKCE, PRKCG, PRKCH, PRKCI,
PRKCQ, PRKCZ, PRKD1, PRKD2, PRKD3, PRKDC, PRKG1, PRKG2, PRKX, PRP4K, PSKH1, PSKH2, PSTK, PTK2, PTK2B, PTK6, PTK7, RAF1, RASSF2, RBKS, RET, RFK, RICTOR, RIOK1, RIOK2,
RIOK3, RIPK1, RIPK2, RIPK3, RIPK4, ROCK1, ROCK2, ROR1, ROR2, ROS1, RPS6KA1, RPS6KA2, RPS6KA3, RPS6KA4, RPS6KA5, RPS6KA6, RPS6KB1, RPS6KB2, RPTOR, RSKR, SBK1, SBK2, SBK3, SEPHS1, SEPHS2,
SGK1, SGK2, SGK3, SHPK, SIK1, SIK2, SIK3, SLK, SMG1, SNRK, SOSTDC1, SPEG, SPEGNB, SPHK1, SPHK2, SRC, SRMS, SRPK1, SRPK2, SRPK3, STK10, STK11, STK16, STK17A, STK17B,
STK24, STK25, STK26, STK3, STK31, STK32A, STK32B, STK32C, STK33, STK35, STK36, STK38, STK38L, STK39, STK4, STK40, STKLD1, STYK1, SYK, TAF1, TAF1L, TAOK1, TAOK2, TAOK3, TBCK,
TBK1, TEC, TEK, TESK1, TESK2, TEX14, TGFBR1, TGFBR2, TGFBR3, TGFBR3L, TIE1, TJP2, TK1, TK2, TKFC, TLK1, TLK2, TNIK, TNK1, TNK2, TNNI3K, TOP1, TP53RK, TRIM24, TRIM28,
TRIO, TRPM6, TRPM7, TSSK1B, TSSK2, TSSK3, TSSK4, TSSK6, TTBK1, TTBK2, TTK, TTN, TXK, TYK2, TYRO3, UCK1, UCK2, UCKL1, UHMK1, ULK1, ULK2, ULK3, UPRT, VRK1, VRK2,
VRK3, WEE1, WEE2, WNK1, WNK2, WNK3, WNK4, XYLB, YES1, ZAP70
